Organism: Rattus norvegicus
Source: Rat Genome Database disease ontology annotations
Evidence codes: ISO sequence orthology

Genes annotated directly (1):
- Per3 (period circadian regulator 3): ISO from OMIM; ISO from ClinVar PMID:25741868

Disease: advanced sleep phase syndrome 3
An advanced sleep phase syndrome that has material basis in heterozygous mutation in the PER3 gene on chromosome 1p36.23.
Identifier: DOID:0110013
Synonyms: familial advanced sleep phase syndrome 3; FASPS3; PER3-RELATED CONDITION
Parent terms: is a advanced sleep phase syndrome; is a genetic disease
